Organism: Mus musculus
Source: Rat Genome Database disease ontology annotations
Evidence codes: IAGP association of genotype and phenotype; ISO sequence orthology

Genes annotated directly (1):
- Pnpla1 (patatin-like phospholipase domain containing 1): IAGP from MouseDO; ISO from OMIM; ISO from ClinVar PMID:22246504

Disease: autosomal recessive congenital ichthyosis 10
An autosomal recessive congenital ichthyosis characterized by generalized ichthyosis, moderade erythroderma, palmoplantar keratoderma and hypergranulosis that has material basis in homozygous mutation in the PNPLA1 gene on chromosome 6p21.
Identifier: DOID:0060719
Synonyms: ARCI10; Ichthyosis, PNPLA1-related; PNPLA1-RELATED CONDITION
Parent terms: is a autosomal recessive congenital ichthyosis
